ZNF790 human tf ARCHS4 coexpression
Homo sapiens, Enrichr library ARCHS4 TFs Coexp

Set type: genes whose expression correlates most with the named gene across public RNA-seq samples
Resource: http://amp.pharm.mssm.edu/archs4

Genes (299):
TMEM236, ZNF708, PTGES3L, GJC3, ZNF626, PGAM1P5, CH17-60O17.11, MED6, CEACAM22P, LOC440461, DMC1, RPL27AP8, ZNF713, KIR3DX1, CFAP97D1, ZNF782, ACTG1P9, EFCAB6, TCTN2, ATP6AP1L, EZH1, HTR1D, RAB2B, ZNF430, POM121L7P,
EIF4A2P4, KB-1980E6.2, PIGP, GSG1, SGK3, PACRGL, SCLY, RP11-33B1.1, C6orf141, RP11-798G7.4, CATIP, PNLIPP1, SLC14A2, ZNF157, PPP5D1P, IFT22, MTRES1, CDC26, OR7D2, RPL11P5, DEMA1, PCDHGA8, HYPK, RHBG, PRR3,
ABCB9, PCDH11Y, WDR73, FTOP1, FAM74A4, FBXL20, TRIM73, TCF23, CTC-455F18.3, DAAM1, TERB1, CA5A, PRKAB1, AMY1A, ZNF292, P2RX5-TAX1BP3, AL049794.1, AC005251.3, ZNF396, ZNF225, RP1-159A19.3, AL365202.1, BP-2171C21.6, PCDHA9, KIR2DL1,
RP11-252A24.2, RP11-386I23.1, BCL2L14, NODAL, CHD9, MBD5, TAF7, ZNF716, CNST, CENPBD1P, RP11-507M3.1, METTL2A, STMP1, AC016712.1, RP11-466F5.6, RP11-305M3.2, POTEB, AC131263.1, ZNF610, CCDC62, F2RL3, FADS6, LRRC49, YIPF4, RFX2,
ZNF681, RP4-701O16.5, ZNF665, ZNF506, ZNF253, STMN1, PDCD6IPP2, ZNF844, ARMCX4, RO60, MRLN, TRNAU1AP, ZNF442, CTC-281F24.3, RPL3P2, BIN2, SRP9, AC093826.1, MED13P1, GPRASP3, ZKSCAN3, RP1-274L7.4, CDKL3, KRT42P, NDE1P2,
WDR47, C4orf36, ZBTB8B, NPFFR1, RP11-217O12.1, MYCBPAP, CTC-454I21.3, RBBP4P1, TMEM105, HMGB1P8, AP006285.1, PATE4, ZNF675, PCDHB2, CHCHD2P6, ZNF26, CH17-5A7.1, THAP6, DNPH1, ZNF527, GSTCD, TVP23C, DDX59, STAG3L2, HCAR1,
MRPL42, MRPS31P5, PNISR, RP11-687F6.4, ZNF224, CHRNA5, DBT, PJA1, CLIC1P1, MAT2A, C2orf81, AP006285.2, CLCN2, ZBTB25, IGHVII-44-2D, ANKRD62, LINC02210, ZNF433, PRKN, FAM221A, RPL35P4, OR4A14P, CCL16, AP4M1, MRPS28,
COQ10B, HAUS3, GYG2P1, DNAAF10, CTB-85P21.1, C9orf85, RP11-58E21.1, LUC7L3, RPL31P12, GTF2IRD2, RP11-53I6.1, RP11-1348G14.1, HYKK, LHFPL5, MPLKIP, RPS20P22, CATSPER2, RP11-809N15.3, RP1-27O5.3, RP11-586D19.1, ZNF345, CNBD2, CROCCP3, ZNF544, ZNF382,
SANBR, ZNF426, SNTG1, RP11-365F18.3, TRBV26OR9-2, ZNF793, HFM1, IP6K2, ZNF549, MYADML, GTF2IP11, TSEN2, AC073065.3, C1orf167, INGX, C11orf71, AC110926.4, SHC1P2, RPS6P22, RP11-153M7.3, GUSBP3, TMC7, RPSAP39, PKD1L2, FOXL2NB,
RP5-1000K24.2, CRYBB2P1, WTIP, EIF4BP6, WTAPP1, AL354828.2, ZNF226, AP4S1, NACA2, ZNF836, DLEU1, CFAP92, RANBP6, ZNF512, KLHL9, PROX2, N4BP2L2, HSPD1P6, RPL3P6, RP4-816N1.8, ZNF891, ZNF677, CH17-385C13.2, ZNF470, ZNF397,
CH17-472G23.2, PDE4C, OTUD6A, LYPD5, C2orf92, BLOC1S4, TSLIG1, ZNF419, SLC36A3, LDHAL6CP, NYAP2, CRLF3, MINDY2, AC073333.1, FER1L5, SENP5, SPDYE18, TPTE2P2, CHRM5, ADRA1A, RP1-191J18.65, PRR19, THAP9, TRBV13, ZNF519,
C17orf75, CHURC1, TRPV3, CETN3, IZUMO2, SLC30A2, RP11-307A17.2, MTCO1P28, MORN3, PA2G4P2, ZNF611, ZNF99, MANSC1, ZNF774, MRPL35P1, PTPN20CP, ACTG1P17, FMC1, ATP5MG, C12orf60, DDO, SSBP2, FHIT, SRP14
